Compounds and their targets, Probes & Drugs
Organism: Homo sapiens
Each line gives the genes, then the name.

GSTM2 (biochemical pActivity 7.22); GSTP1 (biochemical pActivity 5.16) -> PD082143
GSTM2 (biochemical pActivity 7.4); GSTP1 (biochemical pActivity 5.32) -> PD081319
GSTM2 (biochemical pActivity 7.4); GSTP1 (biochemical pActivity 6.22) -> PD082815
GSTM2 (biochemical pActivity 8.1); GSTP1 (biochemical pActivity 6.4) -> PD082787
GSTO1 (biochemical pActivity 5.7) -> TocP
GSTO1 (covalent) -> PD169698
GSTO1 (covalent) -> PD169699
GSTO1 (covalent) -> PD169700
GSTO1 (covalent) -> PD169701
GSTO1 (covalent) -> PD169702
GSTO1 (covalent) -> PD169707
GSTO1 (covalent) -> PD169708
GSTO1 (covalent) -> PD169742
GSTO1 (covalent) -> PD169743
GSTO1 (covalent) -> PD169744
GSTO1 (covalent) -> PD169745
GSTO1 (covalent) -> PD169748
GSTO1 (covalent; biochemical pActivity 5.35) -> PD169688
GSTO1 (covalent; biochemical pActivity 5.49) -> PD169747
GSTO1 (covalent; biochemical pActivity 5.5) -> PD169704
GSTO1 (covalent; biochemical pActivity 5.51) -> PD169710
GSTO1 (covalent; biochemical pActivity 5.56) -> PD169746
GSTO1 (covalent; biochemical pActivity 5.61) -> PD169713
GSTO1 (covalent; biochemical pActivity 5.69) -> PD169717
GSTO1 (covalent; biochemical pActivity 5.8) -> PD169709
GSTO1 (covalent; biochemical pActivity 5.89) -> PD169703
GSTO1 (covalent; biochemical pActivity 5.91) -> PD169687
GSTO1 (covalent; biochemical pActivity 5.98) -> PD169733
GSTO1 (covalent; biochemical pActivity 5.98) -> PD169737
GSTO1 (covalent; biochemical pActivity 5.99) -> PD169697
GSTO1 (covalent; biochemical pActivity 6.0) -> PD169695
GSTO1 (covalent; biochemical pActivity 6.06) -> PD169693
GSTO1 (covalent; biochemical pActivity 6.07) -> PD169706
GSTO1 (covalent; biochemical pActivity 6.09) -> PD169690
GSTO1 (covalent; biochemical pActivity 6.13) -> PD169723
GSTO1 (covalent; biochemical pActivity 6.14) -> PD169712
GSTO1 (covalent; biochemical pActivity 6.15) -> PD169740
GSTO1 (covalent; biochemical pActivity 6.15) -> PD169752
GSTO1 (covalent; biochemical pActivity 6.22) -> PD169692
GSTO1 (covalent; biochemical pActivity 6.24) -> PD169714
